MP_ABNORMAL_REPRODUCTIVE_SYSTEM_DEVELOPMENT
Mus musculus, MSigDB 2026.2.Mm, Mammalian Phenotype Ontology

developmental anomaly of any of the organs involved in the reproductive system

Exact source: MP:0003936

Members (92):
- Bhlha15 (basic helix-loop-helix family, member a15)
- Safb (scaffold attachment factor B)
- Smad1 (SMAD family member 1)
- Wnt7a (WNT family member 7A)
- Sirt1 (sirtuin 1)
- Atm (ataxia telangiectasia mutated)
- Adgrg1 (adhesion G protein-coupled receptor G1)
- Map3k4 (mitogen-activated protein kinase kinase kinase 4)
- Gdf7 (growth differentiation factor 7)
- Tcf21 (transcription factor 21)
- Sgpl1 (sphingosine phosphate lyase 1)
- Fshr (follicle stimulating hormone receptor)
- Pax8 (paired box 8)
- Cyp19a1 (cytochrome P450, family 19, subfamily a, polypeptide 1)
- Dmrtc2 (doublesex and mab-3 related transcription factor like family C2)
- Sfrp1 (secreted frizzled-related protein 1)
- Ror2 (receptor tyrosine kinase-like orphan receptor 2)
- Psmc3ip (proteasome (prosome, macropain) 26S subunit, ATPase 3, interacting protein)
- Gadd45g (growth arrest and DNA-damage-inducible 45 gamma)
- Fbxo38 (F-box protein 38)
- Sgta (small glutamine-rich tetratricopeptide repeat (TPR)-containing, alpha)
- Hoxa13 (homeobox A13)
- Fkbp4 (FK506 binding protein 4)
- Clcn2 (chloride channel, voltage-sensitive 2)
- Lef1 (lymphoid enhancer binding factor 1)
- Pbx1 (pre B cell leukemia homeobox 1)
- Ggt1 (gamma-glutamyltransferase 1)
- Efnb2 (ephrin B2)
- Hoxa10 (homeobox A10)
- Foxc1 (forkhead box C1)
- Kif7 (kinesin family member 7)
- Inhba (inhibin beta-A)
- Cyp26a1 (cytochrome P450, family 26, subfamily a, polypeptide 1)
- Wnt4 (WNT family member 4)
- Lactb2 (lactamase, beta 2)
- Rdh10 (retinol dehydrogenase 10 (all-trans))
- Sry (sex determining region of Chr Y)
- Trp63 (transformation related protein 63)
- Kpna1 (karyopherin subunit alpha 1)
- Nr0b1 (nuclear receptor subfamily 0, group B, member 1)
- Sh2b1 (SH2B adaptor protein 1)
- Nr5a1 (nuclear receptor subfamily 5, group A, member 1)
- Lhx3 (LIM homeobox protein 3)
- Hhat (hedgehog acyltransferase)
- Csf1 (colony stimulating factor 1 (macrophage))
- Scrib (scribbled planar cell polarity)
- Plekha1 (pleckstrin homology domain containing A1)
- Cdkn1c (cyclin dependent kinase inhibitor 1C)
- Foxp3 (forkhead box P3)
- Lhfpl2 (lipoma HMGIC fusion partner-like 2)
- Fgf9 (fibroblast growth factor 9)
- Nedd4 (neural precursor cell expressed, developmentally down-regulated 4)
- Timp1 (tissue inhibitor of metalloproteinase 1)
- Ripk4 (receptor-interacting serine-threonine kinase 4)
- Bmi1 (Bmi1 proto-oncogene, polycomb ring finger)
- Cyp7b1 (cytochrome P450, family 7, subfamily b, polypeptide 1)
- Rspo1 (R-spondin 1)
- Dact1 (dishevelled-binding antagonist of beta-catenin 1)
- Greb1l (growth regulation by estrogen in breast cancer-like)
- Lhcgr (luteinizing hormone/choriogonadotropin receptor)
- Dhh (desert hedgehog)
- Spo11 (SPO11 initiator of meiotic double stranded breaks)
- Tmprss6 (transmembrane serine protease 6)
- Mks1 (MKS transition zone complex subunit 1)
- Lrp2 (low density lipoprotein receptor-related protein 2)
- Cpeb1 (cytoplasmic polyadenylation element binding protein 1)
- Insl3 (insulin-like 3)
- Nkx3-1 (NK3 homeobox 1)
- Akap9 (A kinase anchor protein 9)
- Dmrt3 (doublesex and mab-3 related transcription factor 3)
- Cep63 (centrosomal protein 63)
- Rln1 (relaxin 1)
- Nog (noggin)
- Zfpm2 (zinc finger protein, multitype 2)
- Lgals3 (lectin, galactose binding, soluble 3)
- Fgfr2 (fibroblast growth factor receptor 2)
- Slc14a1 (solute carrier family 14 (urea transporter), member 1)
- Sall4 (spalt like transcription factor 4)
- Pgr (progesterone receptor)
- Brip1 (BRCA1 interacting protein C-terminal helicase 1)
- Sestd1 (SEC14 and spectrin domains 1)
- Wnt5a (WNT family member 5A)
- Wt1 (WT1 transcription factor)
- Kif18a (kinesin family member 18A)
- Dmrt1 (doublesex and mab-3 related transcription factor 1)
- Acvr2a (activin receptor IIA)
- Gas2 (growth arrest specific 2)
- Bmpr1b (bone morphogenetic protein receptor, type 1B)
- Sp8 (trans-acting transcription factor 8)
- Esr1 (estrogen receptor 1 (alpha))
- Inha (inhibin alpha)
- Smpd3 (sphingomyelin phosphodiesterase 3, neutral)
